NONHSAG026032
Homo sapiens, miEAA, NPInter mature

microRNAs (9):
hsa-miR-149-3p, hsa-miR-15b-5p, hsa-miR-16-1-3p, hsa-miR-195-3p, hsa-miR-328-3p, hsa-miR-339-5p, hsa-miR-424-5p, hsa-miR-497-3p, hsa-miR-668-3p
